GO term: cortical endoplasmic reticulum
Species: Schizosaccharomyces pombe
Database: Gene Ontology annotations
Description: A cortical network of highly dynamic tubules that are juxtaposed to the plasma membrane and undergo ring closure and tubule-branching movements.
Identifier: GO:0032541
Synonyms: cortical ER
Parent terms: is a endoplasmic reticulum tubular network; part of cell cortex
Child terms with annotated genes: cortical endoplasmic reticulum lumen (1); cortical endoplasmic reticulum membrane (5)
Aspect: cellular component
Evidence codes: EXP inferred from experiment; IBA biological aspect of ancestor; IDA direct assay; IEA electronic annotation; ISO sequence orthology

Genes annotated directly (23):
- ltc2 (BAR and PH domain-containing protein): is active in, IDA PMID:39239853
- are1 (acyl-coA-sterol acyltransferase Are1): is active in, IDA PMID:26990381
- tts1 (tetra-spanning protein 1): is active in, IDA PMID:20434336; IDA (existence overlaps mitotic M phase) PMID:20434336
- are2 (acyl-coA-sterol acyltransferase Are2): is active in, IDA PMID:26990381
- tcb3 (tricalbin): located in, IEA
- yop1 (ER membrane protein DP1/Yop1): is active in, IDA PMID:20434336; IDA (existence overlaps mitotic M phase) PMID:20434336
- duc1 (protein duc1): is active in, IDA PMID:39239853
- rtn1 (reticulon Rtn1): is active in, IDA PMID:20434336; IDA (existence overlaps mitotic M phase) PMID:20434336
- erg11 (sterol 14-demethylase): is active in, IDA PMID:36799444; EXP PMID:37939137
- ost4 (oligosaccharyltransferase subunit Ost4): is active in, EXP PMID:37939137
- ost1 (dolichyl-diphosphooligosaccharide--protein glycosyltransferase Ost1): is active in, IDA PMID:18184749
- sec63 (translocation subcomplex subunit Sec63): is active in, IDA PMID:18184749
- cho2 (phosphatidylethanolamine N-methyltransferase Cho2): is active in, IDA PMID:36799444
- dga1 (diacylglycerol O-acyltransferase Dga1): is active in, IDA PMID:26990381
- tcb2 (tricalbin, C2 domain protein (phospholipid binding) ER-plasma membrane tethering protein Tcb2): is active in, ISO
- hob2 (protein hob2): is active in, IDA PMID:39239853
- scs22 (VAMP/synaptobrevin-associated protein family protein): is active in, IDA PMID:39110593
- plh1 (phospholipid--diacylglycerol acyltransferase Plh1): is active in, IDA PMID:26990381
- tcb1 (tricalbin, C2 domain protein (phospholipid binding) ER-plasma membrane tethering protein Tcb1): is active in, IDA PMID:39239853 | located in, IEA
- ole1 (acyl-coA desaturase): is active in, IDA PMID:36799444
- ist2 (transporter Ist2): is active in, IDA PMID:39239853; IBA
- msy2 (MS ion channel protein 2): is active in, IDA PMID:22910366; IBA
- scs2 (VAP family protein): is active in, EXP PMID:23041194; IDA PMID:39110593

Genes annotated directly: is active in, IBA (5):
- ice2 (family protein ICE2)
- ltc1 (sterol transfer protein Ltc1)
- msy1 (MS ion channel protein 1)
- osh3 (sterol transfer protein Osh3)
- osh6 (oxysterol binding protein)

Further genes annotated to more specific terms (1):
- bip1 (ER heat shock protein BiP)
